# phosphoserine:homoserine phosphotransferase activity

Organism: Pseudomonas aeruginosa PAO1
Source: Gene Ontology annotations
Aspect: molecular function
Evidence codes: IDA direct assay

Catalysis of the transfer of a phosphoryl group from phosphoserine to homoserine to form phosphohomoserine.

Genes annotated directly (1):
- thrH (phosphoserine phosphatase): enables, IDA PMID:14699121

Identifier: GO:0043899
Parent terms: is a phosphotransferase activity, alcohol group as acceptor
